positive regulation of kinase activity (GO:0033674)
Caenorhabditis elegans, WormEnrichr library GO Biological Process GeneRIF

Set type: genes linked to the term through PubMed papers that mention both

Genes (23):
- age-1 (Phosphatidylinositol 3-kinase age-1)
- catp-6 (Cation-transporting ATPase 13A3;Cation-transporting P-type ATPase N-terminal domain-containing protein;putative cation-transporting ATPase catp-6)
- ccf-1 (CCR4-NOT transcription complex subunit 7)
- cdk-1 (Cyclin-dependent kinase 1)
- cdk-9 (putative cyclin-dependent kinase 9)
- daf-16 (Forkhead box protein O)
- dapk-1 (Death-associated protein kinase dapk-1;non-specific serine/threonine protein kinase)
- dkf-1 (Serine/threonine-protein kinase dkf-1)
- egg-4 (Inactive protein-tyrosine phosphatase egg-4)
- egg-5 (Inactive protein-tyrosine phosphatase egg-5)
- eps-8 (SAM domain-containing protein;SH3 domain-containing protein)
- fbf-1 (Fem-3 mRNA-binding factor 1)
- gld-1 (Female germline-specific tumor suppressor gld-1)
- gld-2 (Poly(A) RNA polymerase gld-2;polynucleotide adenylyltransferase)
- hsf-1 (Heat shock transcription factor hsf-1)
- let-23 (Receptor tyrosine-protein kinase let-23;receptor protein-tyrosine kinase)
- lgl-1 (Lethal giant larvae homologue 2 domain-containing protein)
- lin-1 (ETS domain-containing protein)
- mbk-2 (Dual specificity tyrosine-phosphorylation-regulated kinase mbk-2)
- pdhk-2 (putative)
- pinn-1 (Peptidyl-prolyl cis-trans isomerase)
- skn-1 (BZIP domain-containing protein;Protein skinhead-1)
- sydn-1 (Synaptic defective enhancer 1)
